GO term: synaptic cleft
Species: Rattus norvegicus
Database: Gene Ontology annotations
Description: The narrow gap that separates the presynaptic and postsynaptic membranes, into which neurotransmitter is released.
Identifier: GO:0043083
Parent terms: is a cellular anatomical structure; part of extracellular region
Aspect: cellular component
Evidence codes: EXP inferred from experiment; IBA biological aspect of ancestor; IDA direct assay; IEA electronic annotation; IMP mutant phenotype; ISO sequence orthology; ISS sequence or structural similarity

Genes annotated directly (19):
- Ache (acetylcholinesterase): is active in, IDA (part of neuromuscular junction) PMID:26820598
- Adgrb3 (adhesion G protein-coupled receptor B3): is active in, IBA | located in, IEA; ISO
- C11h22orf39 (similar to human chromosome 22 open reading frame 39): located in, IEA; ISO
- C1ql1 (complement C1q like 1): is active in, ISO | located in, IEA; ISO
- C1ql2 (complement C1q like 2): is active in, IBA; IEA; ISO
- C1ql3 (complement C1q like 3): is active in, IBA; ISO
- C1ql4 (complement C1q like 4): is active in, IBA
- Cdh8 (cadherin 8): is active in, IBA | located in, ISO
- Dnm3 (dynamin 3): located in, IDA PMID:17880892
- Egflam (EGF-like, fibronectin type III and laminin G domains): located in, ISS; IEA; ISO
- Gria3 (glutamate ionotropic receptor AMPA type subunit 3): located in, IDA PMID:17207780
- Grin1 (glutamate ionotropic receptor NMDA type subunit 1): located in, IDA PMID:17207780
- Grin2b (glutamate ionotropic receptor NMDA type subunit 2B): located in, IDA PMID:17207780
- Grip1 (glutamate receptor interacting protein 1): located in, IDA PMID:26109571
- Nlgn1 (neuroligin 1): located in, EXP PMID:9927700; IEA
- Nptx1 (neuronal pentraxin 1): is active in, IDA (part of glutamatergic synapse; part of retina) PMID:29024665
- Nptx2 (neuronal pentraxin 2): is active in, IDA (part of glutamatergic synapse; part of spinal cord) PMID:10399937; IDA (part of glutamatergic synapse; part of hippocampal formation) PMID:10399937; IMP (part of glutamatergic synapse; part of spinal cord) PMID:10399937; IMP (part of glutamatergic synapse; part of hippocampal formation) PMID:10399937
- Prss12 (serine protease 12): is active in, IBA | located in, ISO
- Slc1a1 (solute carrier family 1 member 1): located in, IDA (part of CA1 field of hippocampus) PMID:10701825

Genes annotated directly: is active in, IEA; ISO (5):
- Lama2 (laminin subunit alpha 2)
- Lama4 (laminin subunit alpha 4)
- Lama5 (laminin subunit alpha 5)
- Lgi1 (leucine-rich, glioma inactivated 1)
- Lrit1 (leucine-rich repeat, Ig-like and transmembrane domains 1)

Genes annotated directly: is active in, IBA; IEA; ISO | located in, IEA (4):
- Cbln1 (cerebellin 1 precursor)
- Cbln2 (cerebellin 2 precursor)
- Cbln3 (cerebellin 3 precursor)
- Cbln4 (cerebellin 4 precursor)

Genes annotated directly: is active in, ISO (4):
- Apoe (apolipoprotein E)
- Lamb2 (laminin subunit beta 2)
- Lamc1 (laminin subunit gamma 1)
- Nxph1 (neurexophilin 1)
